maintenance of rDNA (GO:0043007)
Mus musculus, miEAA, GO Annotations indirect mature

microRNAs (44):
mmu-miR-10a-5p, mmu-miR-10b-5p, mmu-miR-1195, mmu-miR-1199-5p, mmu-miR-129-1-3p, mmu-miR-129-2-3p, mmu-miR-151-3p, mmu-miR-1896, mmu-miR-298-5p, mmu-miR-3064-5p, mmu-miR-3065-5p, mmu-miR-3082-5p, mmu-miR-3084-3p, mmu-miR-3085-3p, mmu-miR-3089-5p, mmu-miR-3097-3p, mmu-miR-3102-5p, mmu-miR-3109-3p, mmu-miR-3110-5p, mmu-miR-329-3p, mmu-miR-339-5p, mmu-miR-342-3p, mmu-miR-3473d, mmu-miR-362-3p, mmu-miR-377-3p,
mmu-miR-3961, mmu-miR-466f-3p, mmu-miR-466q, mmu-miR-467f, mmu-miR-5101, mmu-miR-5113, mmu-miR-5125, mmu-miR-5135, mmu-miR-544-5p, mmu-miR-546, mmu-miR-5617-5p, mmu-miR-6380, mmu-miR-665-3p, mmu-miR-669c-3p, mmu-miR-674-5p, mmu-miR-706, mmu-miR-709, mmu-miR-717, mmu-miR-876-5p
